# glutathione transferase activity (GO:0004364)

Organism: Rattus norvegicus
Source: miEAA, GO Annotations indirect mature

microRNAs (4):
- rno-miR-290
- rno-miR-292-5p
- rno-miR-34a-5p
- rno-miR-93-5p
